Organism: Homo sapiens
Source: Harmonizome dataset Phosphosite Textmining Biological Term Annotations
Set type: biological term
Association: protein-biological term associations by occurrence of biological term in abstracts of publications describing phosphosite on protein
Measurement: association by text-mining

Genes (415):
ABI1, ACACA, ACIN1, ACLY, ADAM12, ADRB2, AFAP1L2, AGAP2, AKT1, AKT1S1, AKT2, ALK, ALYREF, AQP2, AR, ARAF, ARFIP1, ARHGDIA, ARHGEF7, ARRB1, ASIC1, ATM, ATP1A1, ATXN1, AURKA,
AXL, BACH2, BAD, BARD1, BAX, BCL2, BCL2L1, BCR, BECN1, BIRC5, BMI1, BMX, BRAF, BRCA1, BTK, CA9, CACNB2, CAMK2A, CASP1, CASP8, CASR, CAV1, CBL, CBLB, CCND1,
CCND2, CCND3, CCT2, CD19, CD22, CD247, CD28, CD300LF, CD37, CD3E, CD5, CDC25A, CDK1, CDK2, CDK5, CDK7, CDKN1A, CDKN1B, CDKN1C, CEACAM1, CEACAM3, CEBPA, CEBPB, CERT1, CFL1,
CFLAR, CHEK1, CHEK2, CHUK, CNGB3, COPS6, CREB1, CREBBP, CRK, CSF1R, CSF2RB, CTLA4, CTNNB1, CTTN, DAB1, DAPP1, DLC1, DNM1, DNM2, DOCK6, DOK1, EDC3, EGFR, EIF2AK3, EIF2B5,
EIF2S1, EIF4B, EIF4E, EIF4EBP1, EIF4G1, ELK1, EP300, EPHA2, EPOR, ERBB2, ERBB3, ERBB4, ESR1, ESR2, ESYT1, ETS2, EZR, FBXW7, FCGR2B, FGF2, FGFR1, FGFR2, FGFR3, FHIT, FLII,
FLNC, FLOT1, FLOT2, FLT1, FLT3, FOS, FOXA2, FOXG1, FOXM1, FOXO1, FOXO3, FOXO4, FOXO6, FYN, GAB1, GAB2, GAP43, GATA1, GATA2, GATA4, GCM1, GGA3, GP1BA, GP1BB, GRB10,
GRIA1, GRIN1, GSK3A, GSK3B, GSN, GYS1, H2AX, H2BC3, H3-3A, H3C1, HSF1, HSPB6, ICAM1, ICAM3, IFI16, IGF1R, IKBKB, IL1R1, IL21R, IL2RB, IL6ST, IL7R, ILK, INPP5D, INPPL1,
INSR, IRAK1, IRS1, IRS2, IRS4, ITGB4, ITPR1, JAK2, JUN, KCNH2, KCNJ1, KCNJ11, KCNK10, KCNQ2, KDR, KHSRP, KIT, LAT, LCP1, LCP2, LIME1, LIMK1, LRP1, LRP6, LYN,
MAP2K1, MAP2K4, MAP3K11, MAP3K5, MAPK1, MAPK10, MAPK14, MAPK3, MAPK8, MAPK9, MAPKAPK2, MAPT, MARCKS, MCL1, MDM2, MERTK, MET, MKNK1, MRE11, MSN, MST1R, MTOR, MUC1, MXD1, MYC,
MYD88, MYL12B, MYO5A, NBN, NCBP1, NCF1, NCF4, NEDD4L, NEU3, NFE2L2, NFKBIA, NOS3, NPHS1, NR4A1, NTRK1, NTRK2, NYAP2, OCLN, OSBP, OSBPL9, P2RX7, PAK1, PAK2, PAK3, PALLD,
PAWR, PDCD4, PDCD6IP, PDE3A, PDE3B, PDE4D, PDGFRA, PDGFRB, PDPK1, PELP1, PFKFB2, PFN1, PHB1, PHLPP1, PI4KB, PIK3AP1, PIK3C2A, PIK3C3, PIK3CB, PIK3CD, PIK3CG, PIK3R1, PIK3R2, PIK3R3, PIKFYVE,
PIM1, PIP4K2A, PIP5K1B, PIP5K1C, PITPNA, PITPNB, PITPNC1, PKN1, PLA2G4A, PLCB3, PLCG1, PLCG2, PLD2, PLN, POLDIP3, POLR2A, PPP1R12A, PPP1R14A, PREX1, PRKAA1, PRKAA2, PRKCA, PRKCB, PRKCD, PRKCE,
PRKCI, PRKCQ, PRKCZ, PRKD1, PRKDC, PSEN1, PTEN, PTK2, PTK2B, PTK6, PTPN1, PTPN6, PTPRA, PXN, RAC1, RAD17, RAF1, RALGAPA2, RANBP3, RARG, RASSF1, RB1, RDX, RELA, RET,
RICTOR, RPA2, RPLP2, RPS6, RPS6KA1, RPS6KA3, RPS6KA5, RPS6KB1, RPS6KB2, RPTOR, RUFY1, RUNX2, RYR2, SDC4, SGK1, SGK2, SGK3, SH2B2, SH2B3, SHC1, SHC3, SKI, SLC12A3, SLC2A4, SLC4A4,
SLC6A3, SLC9A3, SMAD1, SMAD2, SMAD5, SMC1A, SP1, SPI1, SRC, SRF, SRPK2, SRSF1, SRSF5, SSH1, SSTR2, STAT1, STAT3, STAT5A, STAT5B, STAT6, STK3, STK38, STK4, STXBP3, SYK,
SYNJ1, SYNJ2, SYTL1, TAL1, TBC1D4, TEK, TELO2, TGFBR1, THOC5, TIAM2, TIE1, TIGIT, TLE1, TLR5, TNIP1, TOM1L1, TP53, TPM1, TRPV1, TSC1, TSC2, UPF1, USF1, USP8, VASP,
VAV2, VAV3, VCL, VCP, VIM, WAS, WASL, WNK1, WRN, XPA, YES1, YWHAZ, ZAP70, ZC3HC1, ZFYVE16

Set: phosphatidylinositol-3-kinases
